# protein binding (part 8 of 15)

Organism: Arabidopsis thaliana
Source: Gene Ontology annotations
Aspect: molecular function
Further genes annotated only to more specific terms: 1285
Evidence codes: IDA direct assay; IPI physical interaction

Binding to a protein.

Genes annotated directly, continued:
- GAPC1: enables, IPI with FBA6 PMID:23316205; IPI with NF-YC10 PMID:32651385; IPI with SAP18 PMID:41109507
- BS1: enables, IPI with MP PMID:20220754
- MYB78: enables, IPI with AT3G03270 PMID:32612234
- RS41 (RNA-binding (RRM/RBD/RNP motifs) family protein): enables, IPI with CPL1 PMID:24146632; IPI with RCF3 PMID:24146632; IPI with HYL1 PMID:26227967; IPI with SE PMID:26227967; 1 more
- AT5G64170 (dentin sialophosphoprotein-like protein): enables, IPI with LHY, CCA1, RVE8, LCL1 PMID:25012192; IPI with HMG PMID:29618629; IPI with NRPB1 PMID:29618629; IPI with AT1G19330, AT1G75060 PMID:30833956
- AT5G08480: enables, IPI with WRKY43 PMID:32612234; IPI with WRKY56 PMID:32612234; IPI with WRKY24 PMID:32612234
- JKD: enables, IPI with MGP PMID:17785527; IPI with SCR PMID:17785527; IPI with SHR PMID:17785527; IPI with SCL3 PMID:24821766; 5 more
- TFIIB: enables, IPI with TBP2 PMID:19376835; IPI with HB-7 PMID:24531799; IPI with HB-12 PMID:24531799
- GRXC1: enables, IPI with GPT1 PMID:32111666
- AT4G25210: enables, IPI with AT4G26630 PMID:25387881
- IAA30: enables, IPI with IAA7 PMID:21734647; IPI with WRKY21 PMID:32612234; IPI with IAA7 PMID:32612234; IPI with WRKY41 PMID:32612234; 6 more
- ATGRIP: enables, IPI with ARF3 PMID:16236155; IPI with ARF3 PMID:16830178
- AT4G32680: enables, IPI with AT1G01910, AT4G16444 PMID:33443185; IPI with AT4G16444 PMID:33443185
- PSY1R: enables, IPI with PSY1R PMID:25267325; IPI with HA1 PMID:25267325; IPI with HA2 PMID:25267325; IPI with ERL2 PMID:29320478; 7 more
- GRF7: enables, IPI with CINV1 PMID:25256212; IPI with CBF1 PMID:28344081; IPI with DREB1A PMID:28344081
- AT3G47650: enables, IPI with rbcL PMID:29217567; IPI with AT3G04550, rbcL PMID:37853692
- AT1G14390: enables, IPI with AT1G74360 PMID:29320478; IPI with TMK1 PMID:29320478; IPI with HAE PMID:29320478; IPI with NIK3 PMID:29320478; 5 more
- LURE1.4: enables, IPI with PRK6 PMID:29109411
- LFR: enables, IPI with AS2 PMID:29775508; IPI with ICE1 PMID:37025149
- PME31: enables, IPI with EMB1968 PMID:21798944; IPI with EMB1968 PMID:32612234
- AT3G14890: enables, IPI with ATXRCC1 PMID:23316050
- VIK: enables, IPI with BRL2 PMID:19000166; IPI with TMT1 (occurs in plant-type vacuole membrane) PMID:21838775; IPI with AT5G11500 PMID:39226151
- RPN13: enables, IPI with UniProtKB:P0CG48 PMID:20059542; IPI with UniProtKB:P48510 PMID:20059542; IPI with DSK2 PMID:20059542; IPI with UniProtKB:Q9UHD9 PMID:20059542; 2 more
- LHB1B2: enables, IPI with TOC132 PMID:24736607
- WRKY34: enables, IPI with AT3G18360 PMID:28635025
- BB: enables, IPI with DA1 PMID:28167503
- CXIP4 (CAX interacting protein 4): enables, IPI with KNAT1 PMID:32612234
- NAC105: enables, IPI with VND7 PMID:18445131
- PIP1;5: enables, IPI with RD28 (occurs in nuclear membrane) PMID:21798944; IPI with PIP3 (occurs in nuclear membrane) PMID:21798944; IPI with RD28 (occurs in nuclear membrane) PMID:24833385; IPI with PIP3 (occurs in nuclear membrane) PMID:24833385
- XERICO: enables, IPI with TLP9 PMID:16792696; IPI with UBC8 PMID:16792696
- Fh5: enables, IPI with AGP23 PMID:39585983
- APG8A: enables, IPI with NBR1 PMID:21606687; IPI with AT1G17780 PMID:29313416; IPI with AT1G73130 PMID:29313416; IPI with AT2G16575 PMID:29313416; 1 more
- AT1G08590: enables, IPI with AT1G54410 PMID:25602612; IPI with BRL3 PMID:29320478; IPI with AT1G64210 PMID:29320478
- ckl7: enables, IPI with MYB24 PMID:30145767
- ARP4: enables, IPI with AT3G24870; IPI with AT3G24880
- RBX1: enables, IPI with CUL1 PMID:12215511; IPI with CUL4 PMID:12381738; IPI with CUL1 PMID:12381738; IPI with RCE1 PMID:12682009; 9 more
- EMB2770 (pre-mRNA splicing factor-like protein): enables, IPI with AT1G49590 PMID:23524848; IPI with emb1220 PMID:25684655
- EOL2: enables, IPI with GRF2 PMID:19452453
- AT2G20350: enables, IPI with SCL5 PMID:32612234; IPI with MYB54 PMID:32612234
- AT5G52960: enables, IPI with CLPC1 PMID:35065075
- AT2G17670: enables, IPI with MYB73 PMID:32612234
- AT1G11160: enables, IPI with AT5G08390 PMID:28978669; IPI with AT5G23430 PMID:28978669; IPI with ERH3 PMID:28978669
- AT3G27110: enables, IPI with PES1, AT1G79600, NCED4 PMID:27895226; IPI with PES1, NCED4 PMID:27895226; IPI with NCED4 PMID:27895226; IPI with AT1G79600 PMID:27895226; 1 more
- GRF2: enables, IPI with CINV1 PMID:25256212; IPI with AN3 PMID:15326298; IPI with AN3 PMID:28650476; IPI with GIF3 PMID:28650476; 3 more
- AT5G11500 (coiled-coil protein): enables, IPI with VIK PMID:39226151
- AT1G09470: enables, IPI with AT1G09470, AT3G05830, SUN2, SUN1 PMID:27630107; IPI with AT5G26770 PMID:27630107; IPI with AT3G05830 PMID:27630107
- AT3G12320 (uncharacterized protein): enables, IPI with HMG PMID:29618629
- TTA1: enables, IPI with OBE2 PMID:19392692; IPI with OBE1 PMID:19392692
- EMB2083 (AAA-type ATPase family protein): enables, IPI with FTSH12 PMID:30309901; IPI with emb2458 PMID:30309901; IPI with MDH PMID:30309901; IPI with FtsHi1 PMID:30309901; 2 more
- PRMT4B: enables, IPI with AT4G17410 PMID:27676073
- MYB29: enables, IPI with SRO5 PMID:32612234
- CYP94B1: enables, IPI with WRKY33 PMID:32928900
- BPC2: enables, IPI with BRX PMID:32612234
- AT5G36100: enables, IPI with AT1G07985 PMID:35348751
- CLC-B: enables, IPI with PP2A PMID:27676158
- AT2G14760 (basic helix-loop-helix (bHLH) DNA-binding superfamily protein): enables, IPI with AT5G62610 PMID:28650476
- AT5G10200: enables, IPI with EIR1 PMID:35274300
- AUF1: enables, IPI with SK11 PMID:12169662; IPI with SKP1 PMID:12169662; IPI with AT5G42190 PMID:12169662; IPI with SK13 PMID:12169662; 3 more
- AT4G25370: enables, IPI with CPN20 PMID:25921872
- IAA13: enables, IPI with MP PMID:14729917; IPI with IAA16 PMID:21734647; IPI with IAA19 PMID:21734647; IPI with ATAUX2-11 PMID:21734647; 61 more
- CAO: enables, IPI with CPSRP54 PMID:10480939; IPI with CPSRP54 PMID:11306572; IPI with CPSRP54 PMID:14517205; IPI with ALB3 PMID:14517205; 11 more
- BRI1: enables, IPI with BAK1 PMID:12150928; IPI with BAK1 PMID:12150929; IPI with TTL PMID:15319482; IPI with BRI1 PMID:15935775; 28 more
- AT1G13570: enables, IPI with SK4 PMID:23166809; IPI with SKP1 PMID:23166809; IPI with SK3 PMID:23166809; IPI with SK9 PMID:23166809; 1 more
- SWEET1: enables, IPI with SWEET17 PMID:24027245; IPI with SWEET13 PMID:24027245; IPI with SAG29 PMID:24027245; IPI with SWEET16 PMID:24027245; 2 more
- AT5G06450: enables, IPI with AGO1, AGO10 PMID:28463111; IPI with AGO1 PMID:28463111; IPI with AGO10 PMID:28463111
- PTAC14: enables, IPI with PTAC12 PMID:22010110; IPI with PTAC7 PMID:23082802; IPI with ZIM PMID:32612234; IPI with EMB3114 (occurs in chloroplast nucleoid) PMID:33391315
- SHM4: enables, IPI with UBP16 PMID:23232097
- AT5G41180: enables, IPI with AT2G24130 PMID:29320478
- AT1G54850: enables, IPI with AT1G76440 PMID:37662299; IPI with AT5G37380 PMID:37662299
- NTMC2T4: enables, IPI with UniProtKB:U5H305 PMID:29165363
- KNAT1: enables, IPI with BEL1 PMID:11701881; IPI with RPL (occurs in nucleus) PMID:12897247; IPI with RPL (occurs in nucleus) PMID:15019989; IPI with BLH6 PMID:15781858; 50 more
- MEE11: enables, IPI with SKP1 PMID:12795696; IPI with SKP1 PMID:21798944; IPI with KNAT1 PMID:32612234; IPI with MYB113 PMID:32612234
- AT1G19330: enables, IPI with PRR9 PMID:30833956; IPI with CCA1 PMID:30833956
- TON1A: enables, IPI with CEN2 PMID:18757558; IPI with LNG1 PMID:22286137; IPI with LNG2 PMID:22286137
- WIN1: enables, IPI with UniProtKB:Q8RP17 PMID:18266921
- AT3G51660: enables, IPI with PEX5 PMID:33798552
- GSO1: enables, IPI with AT4G34600 PMID:28104889; IPI with AT2G16385 PMID:28104889; IPI with RHS16 PMID:29320478; IPI with TMK1 PMID:29320478; 12 more
- c-NAD-MDH1: enables, IPI with GRF1 PMID:22104211; IPI with GRF3 PMID:22104211; IPI with GRF8 PMID:22104211
- AGL8: enables, IPI with SEP3 PMID:15805477; IPI with AGL20 PMID:15805477; IPI with AGL24 PMID:15805477; IPI with AGL20 PMID:21798944; 2 more
- AT1G04300: enables, IPI with CPR1 PMID:26867179; IPI with SNC1 PMID:26867179; IPI with RPS2 PMID:26867179; IPI with ATG6 PMID:28351989
- AT2G23090 (Uncharacterized protein family SERF): enables, IPI with PCC1, AT4G22720, AT4G34412, AT5G26110 PMID:38477398
- RAB6A: enables, IPI with GC5 PMID:18182439; IPI with AT5G16210 PMID:29975455
- PBP1: enables, IPI with PYK10 PMID:15919674; IPI with PID PMID:12857841
- NDL3: enables, IPI with AGB1 PMID:19948787; IPI with RGS1 PMID:19948787; IPI with AGG2 PMID:19948787; IPI with GG1 PMID:19948787
- OBE1: enables, IPI with UniProtKB:Q84TI3 PMID:19392692; IPI with TTA1 PMID:19392692; IPI with OBE2 PMID:19392692; IPI with RBL PMID:30338215
- AT2G33793: enables, IPI with ASY3 PMID:30002256
- DRIP2: enables, IPI with DREB2A PMID:18552202; IPI with IAA11 PMID:21798944; IPI with IAA11 PMID:28650476; IPI with HSL1 PMID:28650476
- PLP6: enables, IPI with HUB1 PMID:32612234
- POB1: enables, IPI with CUL3 PMID:22732244; IPI with CUL3B PMID:22732244; IPI with LRB1 PMID:22732244; IPI with NAC069 PMID:28650476
- AT5G25510: enables, IPI with MYB73 PMID:32612234
- PRS: enables, IPI with TCP4 PMID:28650476
- AT3G58390: enables, IPI with AT1G50630 PMID:30107878
- AT1G17147: enables, IPI with WRKY33 PMID:22535423
- AT3G46610: enables, IPI with HCF173 PMID:29891689
- AT1G04445: enables, IPI with BBX26 PMID:28650476; IPI with ASL5 PMID:28650476
- PHB2: enables, IPI with RGL3 PMID:32612234
- AMT1;1: enables, IPI with AT5G59650 PMID:21423366; IPI with AT2G28990 PMID:21423366; IPI with AT1G72180 PMID:21423366; IPI with UniProtKB:Q9SQH9 PMID:23463773
- PCNA1: enables, IPI with ATXR5 PMID:16771839; IPI with ATXR6 PMID:16771839; IPI with POLH PMID:18494853; IPI with PCNA2 PMID:20706207; 4 more
- AGG2: enables, IPI with AGB1 PMID:11513956; IPI with NDL2 PMID:19948787; IPI with NDL3 PMID:19948787; IPI with NUDT7 PMID:22068106
- AT5G20290: enables, IPI with FVE PMID:25600937
- AT2G36350: enables, IPI with PDK1 PMID:16973627; IPI with ZWI PMID:25262228
- BLH8: enables, IPI with KNAT1 PMID:15781858; IPI with KNAT1 PMID:36088536
- SAP18: enables, IPI with HD1 PMID:16429262; IPI with ERF3 PMID:16429262; IPI with ERF4 PMID:16429262; IPI with AT2G41710 PMID:32612234; 6 more
- AT3G12930: enables, IPI with FLN1 PMID:27818379
- IAA1: enables, IPI with NPH4 PMID:14729917; IPI with MP PMID:14729917; IPI with IAA16 PMID:21734647; IPI with IAA18 PMID:21734647; 82 more
- AT3G57640: enables, IPI with ZAR1 PMID:26355215
- GIP1: enables, IPI with LBD18 PMID:24484953; IPI with GBF1 PMID:25387999; IPI with bZIP16 PMID:25387999; IPI with bZIP68 PMID:25387999; 4 more
- EMF2: enables, IPI with CLF PMID:15456723; IPI with MSI1 PMID:23778966; IPI with AT3G63270 PMID:26642436; IPI with ING2 PMID:41130979
- AGO10: enables, IPI with KNAT1 PMID:26390296; IPI with MNP PMID:26390296; IPI with AT3G11770 PMID:28463111; IPI with AT5G06450 PMID:28463111
- AT5G53480: enables, IPI with IMPA-6 PMID:23582042; IPI with IMPA-4 PMID:23582042; IPI with EMB2766 PMID:23582042; IPI with IMPA-1 PMID:23582042; 7 more
- AT3G17850: enables, IPI with AT1G48490 PMID:30979587
- AT1G26665 (Mediator complex, subunit Med10): enables, IPI with TPL PMID:34075876
- CHR24: enables, IPI with ARP PMID:38367203
- AT1G56060: enables, IPI with WIH1 PMID:29272523; IPI with AT2G33520 PMID:29272523
- VAT1 (VALINE-TOLERANT 1): enables, IPI with CSR1 PMID:28388946
- AT5G43920: enables, IPI with RanBPM PMID:22676313
- PIL2: enables, IPI with TOC1 PMID:12826627; IPI with RGL2 PMID:20093430; IPI with RGA1 PMID:20093430; IPI with PTAC12 PMID:25944101
- AT4G01460: enables, IPI with AT4G20970 PMID:28650476; IPI with HB21 PMID:28650476; IPI with B70 PMID:28650476; IPI with AT1G61660 PMID:28650476; 1 more
- AT3G23750: enables, IPI with AT5G49770 PMID:29320478; IPI with TAA1 PMID:32015349
- AT4G40030 (Histone superfamily protein): enables, IPI with ESC PMID:24218605; IPI with HIRA PMID:25086063
- TTL: enables, IPI with AT1G18740 PMID:32664862; IPI with BRI1 PMID:15319482; IPI with DDL PMID:32612234
- AT4G27680: enables, IPI with CBSX3 PMID:38891278
- AT3G22180: enables, IPI with BSK1 PMID:38315835
- AT1G56120: enables, IPI with AT3G50230 PMID:29320478; IPI with AT1G72460 PMID:29320478; IPI with AT5G53320 PMID:29320478; IPI with RLK902 PMID:29320478; 1 more
- AT5G20090: enables, IPI with AT4G05590 PMID:29166881; IPI with AT4G14695, AT4G22310 PMID:30770461
- bZIP19: enables, IPI with ZIP4 PMID:20479230
- KUF1 (KAR-UP F-box 1): enables, IPI with AT5G42190 PMID:12795696; IPI with AT5G42190 PMID:21798944
- AT5G02420: enables, IPI with CYCD2;1 PMID:20706207; IPI with CKS1 PMID:20706207; IPI with CKS2 PMID:20706207; IPI with CDC2 PMID:20706207
- AT4G10400: enables, IPI with SK3 PMID:23166809
- AT5G15200: enables, IPI with EIF3E PMID:19704582
- AT1G69990: enables, IPI with AT1G07560 PMID:29320478; IPI with AT4G26540 PMID:29320478; IPI with ERL2 PMID:29320478; IPI with SERK5 PMID:29320478; 10 more
- AT5G12150: enables, IPI with ROP2, ARAC5, ARAC1, ROP1 PMID:27501519; IPI with POK1 PMID:27501519
- AT1G13460: enables, IPI with BZR1 PMID:21258370; IPI with PP2A PMID:25489022; IPI with PP2A-2 PMID:25489022; IPI with PP2AA2 PMID:25489022
- RING1A: enables, IPI with CLF PMID:19097900; IPI with RING1B PMID:19097900; IPI with TFL2 PMID:19097900; IPI with AT4G03090 PMID:31919300
- AT4G10790: enables, IPI with CDC48 PMID:30087208
- DFO: enables, IPI with PRD1 PMID:28855712
- PRN (pirin): enables, IPI with GP ALPHA 1 PMID:12837948; IPI with NF-YB4 PMID:17322342; IPI with NF-YB6 PMID:17322342; IPI with LEC1 PMID:17322342; 1 more
- RAP2.4: enables, IPI with BPM6 PMID:19843165; IPI with BPM3 PMID:19843165; IPI with BPM5 PMID:19843165; IPI with BPM1 PMID:19843165; 2 more
- BBX28: enables, IPI with COP1 PMID:30099385; IPI with COP1, HY5 PMID:30099385; IPI with CO PMID:33082412
- ROC3: enables, IPI with AT4G26630 PMID:25387881
- ATXRCC1: enables, IPI with AT3G14890 PMID:23316050; IPI with DML1 PMID:23316050
- WPP1: enables, IPI with HSC70-1 PMID:19617588; IPI with TNO1 PMID:40038456
- AT2G31720: enables, IPI with AXR3 PMID:32612234; IPI with NIMIN-3 PMID:32612234
- rpoB: enables, IPI with GRF2 PMID:19452453
- YKT61: enables, IPI with SYP41 PMID:15919093
- ORC5: enables, IPI with ORC2 PMID:16179646; IPI with ORC4 PMID:16179646; IPI with ORC6 PMID:16179646
- AT1G21500: enables, IPI with CYP38 PMID:40133586
- AT5G53360: enables, IPI with AT5G49665 PMID:22122664; IPI with AT3G13672 PMID:24350984; IPI with AT5G43560 PMID:28351989; IPI with ATG6 PMID:28351989; 1 more
- SCL5: enables, IPI with AT5G67000 PMID:32612234; IPI with AT1G35560 PMID:32612234; IPI with AT2G20350 PMID:32612234
- HSF1: enables, IPI with CRK1 PMID:18466301; IPI with HSBP PMID:20388662; IPI with HSBP PMID:20657173; IPI with TBP1 PMID:9801140; 1 more
- CYC3B: enables, IPI with EIF3C PMID:20706207
- AT5G18260: enables, IPI with TCP14 PMID:21798944; IPI with BIM1 PMID:32612234
- HCF244: enables, IPI with OHP PMID:29438089
- TOR: enables, IPI with UniProtKB:P20081 PMID:11983923; IPI with RAPTOR1 PMID:16377759; IPI with UniProtKB:P20081 PMID:17543119; IPI with UniProtKB:P16666 PMID:21343906; 2 more
- PPME1: enables, IPI with PMEI1 PMID:17971035; IPI with PMEI2 PMID:17971035
- AT5G40030: enables, IPI with PDK1 PMID:16973627
- AT1G63610: enables, IPI with CLPC1 PMID:35065075
- AT5G37478: enables, IPI with SUR1 PMID:32612234
- BZIP28: enables, IPI with BZIP17 PMID:20207753; IPI with SAR1B PMID:22335396
- AT5G65300: enables, IPI with SKdZeta PMID:32612234
- TCP14: enables, IPI with AT1G05710 PMID:21798944; IPI with AT5G18260 PMID:21798944; IPI with TCP11 PMID:21798944; IPI with PTF1 PMID:21798944; 48 more
- RAT5: enables, IPI with VIP1 PMID:15824315
- PARC6: enables, IPI with ARC3 PMID:19453460; IPI with ARC3 (occurs in chloroplast) PMID:19564892; IPI with FTSZ2-1 PMID:26527658; IPI with ARC3 PMID:26527658; 4 more
- AT1G68400: enables, IPI with AT1G06840 PMID:29320478; IPI with AT1G51890 PMID:29320478; IPI with RHS16 PMID:29320478; IPI with AT1G79620 PMID:29320478; 10 more
- AT5G52650: enables, IPI with WRKY60 PMID:21798944; IPI with CUC3 PMID:32612234; IPI with WRKY60 PMID:32612234
- ATG6 (AUTOPHAGY 6): enables, IPI with TUB8 PMID:26566764; IPI with AT2G41980, AT3G13672, SINAT2, AT5G53360 PMID:28351989; IPI with AT1G04300 PMID:28351989; IPI with AT2G41980 PMID:28351989; 6 more
- SEC: enables, IPI with ATX1 PMID:30150325; IPI with TIFY8 PMID:32612234; IPI with AT1G35560 PMID:32612234; IPI with TOE2 PMID:32612234; 1 more
- DEL2: enables, IPI with RPT5B PMID:20706207; IPI with PMH1 PMID:20706207; IPI with ABCE2 PMID:20706207; IPI with RPT6A PMID:20706207
- AT1G61660: enables, IPI with UNE12 PMID:21245844; IPI with PHV PMID:28650476; IPI with AT1G03040 PMID:28650476; IPI with AT4G01460 PMID:28650476
- BSK3: enables, IPI with BRI1 PMID:18653891; IPI with RTFL18 PMID:37898648
- DL1 (dynamin-like protein): enables, IPI with SFC (occurs in Golgi apparatus) PMID:15923323; IPI with HK2 PMID:18642946; IPI with DL3 PMID:20231465; IPI with DL3 (occurs in plasma membrane) PMID:20231465; 1 more
- AT4G25030 (Serine/Threonine-kinase): enables, IPI with AT5G45410 PMID:29877165
- BZIP27: enables, IPI with FD PMID:16099979; IPI with FT PMID:16099979; IPI with FT PMID:16099980
- SPDS1: enables, IPI with SPDS2 PMID:12368503; IPI with SPDS3 PMID:12368503
- GGR: enables, IPI with GGPS1 PMID:19482937; IPI with LIL3:2 PMID:20823244; IPI with LIL3:1 PMID:20823244; IPI with TOC132 PMID:24736607; 1 more
- AT3G60710: enables, IPI with SK3 PMID:23166809
- ATG8D: enables, IPI with NBR1 PMID:21606687; IPI with AT1G29800 PMID:37008475
- AT1G77890: enables, IPI with ATG6 PMID:33004618
- SETH6: enables, IPI with AT3G08570 PMID:41296727
- SGT1B: enables, IPI with PBS2 PMID:11847307; IPI with PBS2 PMID:17148606; IPI with AT3G09440 PMID:18065690; IPI with HSC70-1 PMID:18065690; 6 more
- ERH3: enables, IPI with DWA3 PMID:12571277; IPI with KAC1 PMID:12571277; IPI with AT1G11160 PMID:28978669; IPI with DWA3 PMID:28978669; 3 more
- ICE1: enables, IPI with HOS1 PMID:16702557; IPI with MYB15 PMID:17015446; IPI with SPCH PMID:18641265; IPI with HOS1 PMID:22960247; 5 more
- EML2: enables, IPI with EDM2 PMID:21830950
- MYBR1: enables, IPI with RCAR3 PMID:24894996; IPI with FHA2 PMID:28650476; IPI with TTG1 PMID:28650476; IPI with MYB70 PMID:32612234; 8 more
- STM (KNOX/ELK homeobox transcription factor): enables, IPI with BEL1 PMID:11701881; IPI with RPL (occurs in nucleus) PMID:12897247; IPI with RPL (occurs in nucleus) PMID:15019989; IPI with BLH6 PMID:15781858; 21 more
- CIPK1: enables, IPI with SOS3 PMID:10590166; IPI with CBL1 PMID:10590166; IPI with CBL2 PMID:10590166; IPI with CBL3 PMID:10590166; 15 more
- CSN6A: enables, IPI with CSN5A PMID:11701877; IPI with COP13 (occurs in COP9 signalosome) PMID:11701877; IPI with CSN5A PMID:11742986; IPI with CSN5A PMID:12615944; 3 more
- WDR55: enables, IPI with DDB1A PMID:23803743
- RPS4: enables, IPI with SRFR1 PMID:21079790; IPI with RRS1 PMID:24744375; IPI with GRF2 PMID:19452453
- RCN1: enables, IPI with PP2A PMID:10091592; IPI with ROC7 PMID:10628867; IPI with FASS PMID:11971138; IPI with PTM PMID:16640601; 27 more
- GID1C: enables, IPI with RGL2 PMID:16709201; IPI with RGL1 PMID:16709201; IPI with GAI PMID:16709201; IPI with RGA1 PMID:16709201; 18 more
- FU: enables, IPI with PAKRP1 PMID:22709276
- AT5G53800: enables, IPI with SUS2, AT4G01020, SMP2, AT5G51280 PMID:38879536; IPI with COP1 PMID:38879536
- UAP56a: enables, IPI with AT5G02530 PMID:23555998; IPI with MOS11 PMID:23555998; IPI with AT4G10970, AT4G23910 PMID:30700540
- SOB3: enables, IPI with AGF1 PMID:24218605; IPI with AT1G63470 PMID:24218605; IPI with AT1G63480 PMID:24218605; IPI with TCP4 PMID:24218605; 4 more
- AT5G47420: enables, IPI with AT4G29960 PMID:31375683
- MEE14: enables, IPI with MEE12 PMID:26462908; IPI with NRPB1 PMID:26462908; IPI with AGL53 PMID:26462908; IPI with MED9 PMID:26462908; 7 more
- SDN1: enables, IPI with AGO1 PMID:30181559
- AT5G15620: enables, IPI with SKP1 PMID:23166809; IPI with AT5G42190 PMID:23166809
- MEMB11: enables, IPI with ARF1 PMID:26208648
- VAMP727: enables, IPI with VPS41, EMB2754 PMID:29463724
- GORK: enables, IPI with GRF2 PMID:19452453
- APD2: enables, IPI with RABE1b PMID:22897245; IPI with AVA-P4 PMID:22897245; IPI with AT1G10650 PMID:22897245; IPI with AT1G78040 PMID:22897245; 1 more
- AT3G22810: enables, IPI with CIPK15 PMID:32612234
- HKL1: enables, IPI with HXK1 PMID:22366209
- FBA5: enables, IPI with TRX3 PMID:15352244
- AT1G67720: enables, IPI with AT5G62710 PMID:29320478; IPI with AT3G21340 PMID:29320478; IPI with AT3G28040 PMID:29320478; IPI with AT5G01890 PMID:29320478
- SAC52: enables, IPI with AT5G05800 PMID:25707794
- ATE2F2: enables, IPI with SKP2A PMID:12468727; IPI with RBR1 PMID:20706207; IPI with DGR2 PMID:20706207; IPI with RBR1 PMID:22921914; 1 more
- AT3G59630: enables, IPI with AT5G62030 PMID:40200557
- ABI1: enables, IPI with OST1 PMID:16365038; IPI with SPK1 PMID:17267444; IPI with PYR1 PMID:19407142; IPI with PYL4 PMID:19407142; 71 more
- AT5G11010: enables, IPI with TGA3 PMID:32612234; IPI with WRKY41 PMID:32612234
- AT5G22270: enables, IPI with NPR4 PMID:32612234
- PIF7: enables, IPI with PTAC12 PMID:25944101; IPI with AT1G64625 PMID:28650476
- CYCD3;3: enables, IPI with AT1G52730 PMID:20706207; IPI with AT1G55820 PMID:20706207; IPI with CKS2 PMID:20706207; IPI with CDC2 PMID:20706207; 5 more
- AFO: enables, IPI with SPL PMID:15299139; IPI with LUH PMID:19837869; IPI with LUG PMID:19837869; IPI with SPL PMID:28650476; 9 more
- CAM9: enables, IPI with HSP81-2 PMID:17360592; IPI with psbA PMID:17360592; IPI with AT5G20810 PMID:17360592; IPI with SOS2 PMID:17360592; 5 more
- CRY1: enables, IPI with COP1 (occurs in nuclear speck) PMID:11509693; IPI with COP1 (occurs in nuclear speck) PMID:11752373; IPI with SPA4 PMID:21511871; IPI with SPA1 PMID:21511871; 7 more
- NUC-L2: enables, IPI with EMB2777 PMID:27792779
- RUP1: enables, IPI with UVR8 PMID:22988111; IPI with AT4G34280 PMID:28735869
- ACT2: enables, IPI with HXK1 PMID:17965176
- CML42: enables, IPI with AT2G46600 PMID:19720824
- AT3G22270: enables, IPI with NINJA PMID:26956135
- AT5G42000: enables, IPI with LCB1, LCB2, AT5G42000 PMID:27506241; IPI with AT1G06515 PMID:27923879; IPI with AT2G30942 PMID:27923879
- SLOMO: enables, IPI with DWF1 PMID:37950543; IPI with MKK5 PMID:37950543; IPI with NCED4 PMID:37950543
- GRF4: enables, IPI with AN3 PMID:15960617; IPI with AN3 PMID:28650476; IPI with GIF3 PMID:28650476; IPI with GIF2 PMID:28650476
- PUB14: enables, IPI with SNL1 PMID:19962994; IPI with TIFY8 PMID:32612234
- NF-YC9: enables, IPI with CO PMID:17138697; IPI with BBX13 PMID:17138697; IPI with RGL2 PMID:27624486; IPI with HDA15 PMID:27876642; 24 more
- AT5G48740: enables, IPI with NIK3 PMID:29320478
- SEC15B: enables, IPI with EXO70H1 PMID:21199889; IPI with EXO70B2 PMID:21199889; IPI with AT4G24840 PMID:27801942; IPI with AT1G18740 PMID:35249253
- PPD1: enables, IPI with NINJA PMID:20360743; IPI with SAP PMID:27048938; IPI with TIFY8 PMID:28650476; IPI with TIFY8 PMID:32612234; 7 more
- RBR1: enables, IPI with FIE PMID:15221456; IPI with E2F1 PMID:16055635; IPI with MSI1 PMID:18700816; IPI with FIE PMID:18812497; 16 more
- CKS2: enables, IPI with AT1G05805 PMID:20706207; IPI with LUH PMID:20706207; IPI with AT2G43140 PMID:20706207; IPI with PMH1 PMID:20706207; 4 more
- AT2G24020: enables, IPI with AT2G24020 PMID:28684427; IPI with ALB3 PMID:28684427; IPI with ALB3 (occurs in chloroplast) PMID:28684427; IPI with ALB4 PMID:28684427; 1 more
- XRCC4: enables, IPI with ATLIG4 PMID:11029705; IPI with Pol{lambda} PMID:23660835
- AT2G18330: enables, IPI with SHOT1 PMID:34482561
- ERS1: enables, IPI with TRP1 PMID:19567478; IPI with CTR1 PMID:9560288
- MYBL2: enables, IPI with TT8 PMID:15361138; IPI with BIN2 PMID:23169658; IPI with BES1 PMID:23169658; IPI with BBX26 PMID:28650476; 1 more
- AT1G21150: enables, IPI with RIP1 PMID:33540552
- IAA7: enables, IPI with TIR1 PMID:11713520; IPI with CUL1 PMID:11713520; IPI with CUL1 PMID:12839993; IPI with SKP1 PMID:15208392; 51 more
- GGPS1 (geranylgeranyl pyrophosphate synthase 1): enables, IPI with GGR PMID:19482937
- AT3G14750: enables, IPI with FCA PMID:31043738
- AT2G33735: enables, IPI with AT4G29770 PMID:24728648
- AT3G62930: enables, IPI with AHBP-1B PMID:22207719
- PHYC: enables, IPI with PHYB PMID:15273290; IPI with PHYB PMID:19286967; IPI with PHYD PMID:19286967
- BIK1: enables, IPI with RHA3A; IPI with FLS2; IPI with RHA3B; IPI with BAK1 PMID:20018686; 13 more
- SEP1: enables, IPI with AP1 PMID:15604664; IPI with AGL16 PMID:15805477; IPI with TT16 PMID:16080001; IPI with TT16 PMID:28650476; 5 more
- URH2: enables, IPI with URH1 PMID:30787180
- AT2G17930: enables, IPI with HAG1 PMID:33737195
- AT5G03220: enables, IPI with MED6 PMID:17560376; IPI with MEE14 PMID:26462908
- HA2: enables, IPI with SIP4 PMID:17483306; IPI with AT5G02760 (occurs in plasma membrane) PMID:24858935; IPI with HA1 PMID:28358053; IPI with CBL7 PMID:30962395
- AT4G37250: enables, IPI with AT2G02780 PMID:29320478; IPI with AT2G28960 PMID:29320478; IPI with AT4G20450 PMID:29320478; IPI with AT2G28990 PMID:29320478; 3 more
- HAB1: enables, IPI with SWI3B (occurs in nucleus) PMID:19033529; IPI with PYR1 PMID:19407142; IPI with PYL4 PMID:19407142; IPI with PYL2 PMID:19407142; 64 more
- AT3G01690: enables, IPI with MYB73 PMID:32612234; IPI with GID1B PMID:32612234
- AT1G18660: enables, IPI with TIFY8 PMID:32612234
- AT5G51910: enables, IPI with TCP11 PMID:21798944; IPI with AT5G26749 PMID:28650476; IPI with AT1G68360 PMID:28650476; IPI with AT5G23280 PMID:28650476; 15 more
- AAC1: enables, IPI with TOC132 PMID:24736607; IPI with FVE PMID:25600937
- TCP9: enables, IPI with AT5G26749 PMID:28650476; IPI with HSFB3 PMID:28650476; IPI with STY2 PMID:28650476; IPI with AXR3 PMID:28650476; 19 more
- MYB23: enables, IPI with GL3 PMID:15728674
- rps3: enables, IPI with GRF2 PMID:19452453
- NAC089 (NAC domain containing protein 89): enables, IPI with PAS1 (occurs in cytoplasm) PMID:16803883; IPI with TOM20-3 PMID:21798944; IPI with AT5G44550 PMID:21798944; IPI with AGP14 PMID:21798944; 4 more
- PIL1: enables, IPI with TOC1 PMID:11828029; IPI with PTAC12 PMID:25944101; IPI with AT1G68240 PMID:28650476; IPI with AT5G12980 PMID:28650476
- TIM10: enables, IPI with TIM9 PMID:25104724
- AT3G26010: enables, IPI with SK4 PMID:23166809; IPI with SKP1 PMID:23166809; IPI with SK3 PMID:23166809; IPI with SK9 PMID:23166809; 1 more
- NAC052: enables, IPI with JMJ14 PMID:25578968; IPI with NAC050 PMID:25578968; IPI with JMJ14 PMID:26617990
- ZAR1: enables, IPI with AT3G57750 PMID:24170858; IPI with AT3G57640 PMID:26355215; IPI with AT3G57750 PMID:26355215; IPI with AT3G57730 PMID:26355215; 5 more
- CBL10: enables, IPI with SOS2 (occurs in plant-type vacuole membrane) PMID:17449811; IPI with SOS2 (occurs in plant-type vacuole membrane) PMID:17825054; IPI with KT1 PMID:23331977
- WRKY2: enables, IPI with AT3G18360 PMID:28635025
- AT4G39110: enables, IPI with RALFL4, RALFL19 PMID:29242234; IPI with ANX1, ANX2 PMID:29242234; IPI with AT1G70790 PMID:36527240; IPI with COBL11 PMID:38007687
- AS2: enables, IPI with AS1 PMID:19228338; IPI with LFR PMID:29775508; IPI with AS1 PMID:32612234; IPI with AS1 PMID:36088536
- HSBP (heat shock factor binding protein): enables, IPI with HSFA2 PMID:20388662; IPI with HSF3 PMID:20388662; IPI with HSF1 PMID:20388662; IPI with HSF3 PMID:20657173; 1 more
- ARPC4: enables, IPI with DIS2 PMID:15086808; IPI with DIS2 PMID:17267444; IPI with DIS1 PMID:19801398
- AT5G26749: enables, IPI with BRC1 PMID:28650476; IPI with TCP9 PMID:28650476; IPI with TCP10 PMID:28650476; IPI with ASL5 PMID:28650476; 8 more
- UBP1A: enables, IPI with UBA1A PMID:12024044; IPI with UBA1A PMID:32612234
- AT5G59390: enables, IPI with AT4G01180 PMID:35205382
- APC10: enables, IPI with CDC27a PMID:17944809; IPI with HBT PMID:17944809; IPI with AT1G06590 PMID:20706207; IPI with SAMBA PMID:20706207; 18 more
- AT1G65030: enables, IPI with DDB1A PMID:18223036; IPI with DDB1B PMID:18223036
- AT4G12010: enables, IPI with SR1 PMID:28407487; IPI with AT5G18370 PMID:28407487
- AT3G47120: enables, IPI with SR34, AT2G29210, U1-70K PMID:27457991
- ROXY2 (Thioredoxin superfamily protein): enables, IPI with TGA10 PMID:20805327; IPI with TGA9 PMID:20805327; IPI with AHBP-1B PMID:21798944; IPI with AHBP-1B PMID:22207719; 5 more
- TIM17-2 (translocase inner membrane subunit 17-2): enables, IPI with MAX2 PMID:32612234; IPI with KAI2 PMID:32612234
- ALY2: enables, IPI with SNL1 PMID:19962994
- OSM34: enables, IPI with SKP2A PMID:34360680
- CSTF77: enables, IPI with CSTF64 PMID:12379796; IPI with FIP1[V] PMID:18221017; IPI with CSTF64 PMID:18221017; IPI with CPSF30 PMID:18479511; 2 more
- AT5G63460: enables, IPI with AT1G70790 PMID:31102784; IPI with UBC19 (occurs in nucleus) PMID:31102784; IPI with AT1G70790 (occurs in nucleus) PMID:31102784
- WRKY68: enables, IPI with HB21 PMID:32612234; IPI with IBR5 PMID:32612234
- BUBR1: enables, IPI with BUB3.1 PMID:19710914; IPI with MAD2 PMID:19710914; IPI with EIF2 BETA PMID:20706207; IPI with CDC20.2 PMID:21687678; 1 more
- AT1G33970: enables, IPI with AT1G18660 PMID:29958083
- MPI7: enables, IPI with protein_id:AAA46354 PMID:11725951
- PTP1: enables, IPI with MPK6 PMID:19789277
- ROP1: enables, IPI with RIC3 PMID:15824136; IPI with RIC4 PMID:15824136; IPI with PHIP1 PMID:18621982; IPI with REN1 PMID:19108776
- ELC (Ubiquitin-conjugating enzyme/RWD-like protein): enables, IPI with AT5G04920 PMID:21442383; IPI with ELC-Like PMID:21442383; IPI with VPS37-1 PMID:21442383; IPI with AT4G32760 PMID:22639582; 3 more
- NF-YC11: enables, IPI with NF-YB3 PMID:21798944; IPI with NF-YB7 PMID:21798944; IPI with NF-YB3 PMID:28650476; IPI with NF-YB13 PMID:28650476; 2 more
- RGF3: enables, IPI with AT4G26540 PMID:27001831; IPI with AT5G48940 PMID:27001831; IPI with AT3G24240 PMID:27001831
- KEU (Sec1/munc18-like (SM) proteins superfamily): enables, IPI with SNAP33 PMID:11591731
- AT1G04330: enables, IPI with MPK11 PMID:28755319; IPI with MPK6 PMID:28755319; IPI with MPK3 PMID:28755319; IPI with MPK4 PMID:28755319
- NAC3: enables, IPI with RHA2A PMID:19286935; IPI with AT5G12980 PMID:28650476

Identifier: GO:0005515
Synonyms: protein amino acid binding
Parent terms: is a binding
Child terms with annotated genes: SNARE binding (74); signaling receptor binding (118); calmodulin binding (188); profilin binding (2); cytoskeletal protein binding (357); transcription factor binding (44); phytochrome binding (4); enzyme binding (368); protein domain specific binding (98); clathrin binding (46); cyclin binding (2); GTP-dependent protein binding (3); heat shock protein binding (43); translation initiation factor binding (16); ubiquitin-like protein binding (90); GTPase activating protein binding (1); histone binding (98); identical protein binding (444); proteoglycan binding (1); phosphatidylinositol 3-kinase binding (2); S100 protein binding (1); dynein intermediate chain binding (3); virion binding (1); protein dimerization activity (722); calcium-dependent protein binding (1); protein kinase A binding (5); protein-folding chaperone binding (52); phosphoprotein binding (18); misfolded protein binding (3); translation elongation factor binding (3); preprotein binding (3); cullin family protein binding (28); modification-dependent protein binding (28)
